Tle1 (transducin-like enhancer of split 1)
Mus musculus, RegNetwork

Targets (17):
Atf2 Atf3 Barx2 Cdkn2a Dusp1 Ezh2 Fos Foxg1 Hdac1 Hes6 Lbx1 LOC100047997 Runx2 Skor1 Ss18 Tle1 Tle5
